PMC6592166-thnov09p4141s4.xlsx-LC501 Up 146 sigGenes log2TE-geneSymbol
Homo sapiens, Enrichr library Rummagene signatures

Study: PMC6592166
Set type: gene sets mined from supplementary tables of open-access papers
Resource: https://rummagene.com/

Labelled up (147):
HAMP SH3RF2 MYO15B FBRS FGFR2 MUC6 CC2D1B RPS16 EGR1 CHSY1 CCDC88B FASTKD4 CBX4 ENG ZDHHC8 MUC5B CFTR TTN PARP10 CEBPB ANGPTL4 LY6E ARAP1 ADAMTSL3 LAMA2
TSC22D2 SRCIN1 ZNF865 AGPAT2 SLC12A9 LUM SLC25A47 DCN PHIP ATF5 LTBP4 ZC3H10 COL1A1 TYSND1 LRG1 MBOAT7 KLHL7 ERF JUND CHKA TESC EHBP1L1 OGG1 DNAH11 DPT
FOSB CXCL12 SLIT2 RPL24 KDM6B LIMD2 ELN MAP3K11 ISLR PSPC1 ARHGDIA DACT3 TLE3 IGFALS NXF1 CYP2B6 BRD4 MYADM SLC52A1 FGL1 DEFB1 BGN MVP PTPRS CYP2D7
SF1 TSPAN8 ZFP36 CDCA7 JUN CYP2D6 GLTPD2 WDR73 DPP9 SH3BGRL3 ZNF444 PFKFB3 CLDN15 TINAGL1 AP2S1 TOR4A PTGDS VASP MARCO CXCL3 C5AR2 DEPP1 FOS ANO9 OBSCN
MT2A MIF HAL CXCL2 C9 CXCL1 CDC42EP1 RHOF RPLP2 MARCKS SLC52A2 QSOX1 COLEC11 LAMC3 IGF2 CNTLN ZBTB7B THEM6 SF3A2 MT1X SFRP5 ASGR1 SLC49A3 PHLDB1 HMGXB3
GATA6 EHD1 SORBS3 IER2 THBS2 RPS9 HHIPL1 CRP ATP6V0E2 SOCS3 C7 ZFP36L2 DPF3 CDHR2 SDC3 AEBP1 PTBP2 EMILIN1 SMIM24 FZD5 ADAMTSL2 NPW
